Organism: Homo sapiens
Source: Harmonizome dataset DisGeNET Gene-Disease Associations
Set type: disease
Association: gene-disease associations curated from genetic association studies
Measurement: genetic association by data aggregation from genome-wide association and other genetic association studies

Genes (11):
APOL1, VWF, SMTN, NFIX, NFIB, NFIA, NFIC, CADM1, ESCO1, ADAMTS13, ACE

Gene list: Arterionephrosclerosis
Link: https://www.disgenet.org/browser/0/1/0/C3273254
